microRNA set: histone deacetylase complex (GO:0000118)
Species: Mus musculus
Database: miEAA, GO Annotations indirect mature

microRNAs (110):
mmu-let-7b-5p, mmu-miR-101a-3p, mmu-miR-101b-3p, mmu-miR-10a-5p, mmu-miR-10b-5p, mmu-miR-1195, mmu-miR-1199-5p, mmu-miR-124-3p, mmu-miR-1264-3p, mmu-miR-129-1-3p, mmu-miR-129-2-3p, mmu-miR-133a-3p, mmu-miR-136-5p, mmu-miR-140-5p, mmu-miR-144-3p, mmu-miR-149-5p, mmu-miR-151-5p, mmu-miR-155-5p, mmu-miR-15a-5p, mmu-miR-17-5p, mmu-miR-181a-5p, mmu-miR-186-5p, mmu-miR-190a-5p, mmu-miR-1927, mmu-miR-1930-5p,
mmu-miR-1a-3p, mmu-miR-1b-5p, mmu-miR-206-3p, mmu-miR-22-3p, mmu-miR-223-3p, mmu-miR-26a-5p, mmu-miR-2861, mmu-miR-290a-5p, mmu-miR-292a-5p, mmu-miR-297a-5p, mmu-miR-297b-3p, mmu-miR-298-5p, mmu-miR-29a-3p, mmu-miR-29b-3p, mmu-miR-29c-3p, mmu-miR-301b-3p, mmu-miR-3065-5p, mmu-miR-3080-3p, mmu-miR-3082-5p, mmu-miR-3089-5p, mmu-miR-3097-3p, mmu-miR-3098-3p, mmu-miR-30e-5p, mmu-miR-3103-3p, mmu-miR-323-3p,
mmu-miR-324-3p, mmu-miR-329-3p, mmu-miR-33-5p, mmu-miR-339-5p, mmu-miR-340-5p, mmu-miR-346-5p, mmu-miR-3470b, mmu-miR-3473c, mmu-miR-3473d, mmu-miR-34b-5p, mmu-miR-362-3p, mmu-miR-362-5p, mmu-miR-377-3p, mmu-miR-384-3p, mmu-miR-3967, mmu-miR-466a-3p, mmu-miR-466b-3p, mmu-miR-466c-3p, mmu-miR-466d-3p, mmu-miR-466e-3p, mmu-miR-466f-3p, mmu-miR-466i-3p, mmu-miR-466l-3p, mmu-miR-466m-3p, mmu-miR-466o-3p,
mmu-miR-466p-3p, mmu-miR-467g, mmu-miR-500-3p, mmu-miR-501-3p, mmu-miR-509-5p, mmu-miR-5101, mmu-miR-5121, mmu-miR-5129-5p, mmu-miR-5135, mmu-miR-541-5p, mmu-miR-544-5p, mmu-miR-546, mmu-miR-590-3p, mmu-miR-665-3p, mmu-miR-673-5p, mmu-miR-674-5p, mmu-miR-677-5p, mmu-miR-683, mmu-miR-686, mmu-miR-692, mmu-miR-695, mmu-miR-705, mmu-miR-706, mmu-miR-709, mmu-miR-717,
mmu-miR-742-3p, mmu-miR-758-3p, mmu-miR-7a-5p, mmu-miR-7b-5p, mmu-miR-804, mmu-miR-875-5p, mmu-miR-876-5p, mmu-miR-883a-3p, mmu-miR-883b-3p, mmu-miR-9-5p
